colcemid
Homo sapiens, DSigDB

Evidence: text mining of abstracts

Genes named with it (1):
- TUBE1 (tubulin epsilon 1): PMID 24493364, 19705064, 20458743, 21309084, 21471284
